Gene set: MP:0008935 decreased mean platelet volume
Species: Mus musculus
Database: Enrichr library MGI Mammalian Phenotype 2017
Set type: genes associated with a phenotype

Genes (12):
- Ampd1 (adenosine monophosphate deaminase 1)
- Atp5mc2 (ATP synthase membrane subunit c locus 2)
- Atp6v1d (ATPase, H+ transporting, lysosomal V1 subunit D)
- Chd2 (chromodomain helicase DNA binding protein 2)
- Cyp27a1 (cytochrome P450, family 27, subfamily a, polypeptide 1)
- Cyp4b1 (cytochrome P450, family 4, subfamily b, polypeptide 1)
- Dbn1 (drebrin 1)
- Entpd1 (ectonucleoside triphosphate diphosphohydrolase 1)
- Gatm (glycine amidinotransferase (L-arginine:glycine amidinotransferase))
- Ireb2 (iron responsive element binding protein 2)
- Jak1 (Janus kinase 1)
- Rest (RE1-silencing transcription factor)
